Organism: Homo sapiens
Source: Enrichr library lncHUB lncRNA Co-Expression
Set type: genes whose expression correlates most with the named gene across public RNA-seq samples
Resource: https://amp.pharm.mssm.edu/lnchub/

Genes (100):
- GCNT7 (glucosaminyl (N-acetyl) transferase family member 7)
- ANKRD61 (ankyrin repeat domain 61)
- ZNF141 (zinc finger protein 141)
- ZNF81 (zinc finger protein 81)
- TYW5 (tRNA-yW synthesizing protein 5)
- ZNF417 (zinc finger protein 417)
- C11orf65 (chromosome 11 open reading frame 65)
- ANKRD36 (ankyrin repeat domain 36)
- BDP1 (BDP1 general transcription factor IIIB subunit)
- NKTR (natural killer cell triggering receptor)
- KMT2C (lysine methyltransferase 2C)
- ATM (ATM serine/threonine kinase)
- ANKAR (ankyrin and armadillo repeat containing)
- AGO4 (argonaute RISC component 4)
- OGT (O-linked N-acetylglucosamine (GlcNAc) transferase)
- RC3H1 (ring finger and CCCH-type domains 1)
- ZNF852 (zinc finger protein 852)
- N4BP2L2 (NEDD4 binding protein 2 like 2)
- SMG1 (SMG1 nonsense mediated mRNA decay associated PI3K related kinase)
- RGL4 (ral guanine nucleotide dissociation stimulator like 4)
- ZNF808 (zinc finger protein 808)
- HELZ (helicase with zinc finger)
- CCNT2 (cyclin T2)
- LRRC37A (leucine rich repeat containing 37A)
- TNRC6B (trinucleotide repeat containing adaptor 6B)
- CARF (calcium responsive transcription factor)
- SPDYE16 (speedy/RINGO cell cycle regulator family member E16)
- UBN2 (ubinuclein 2)
- BTBD18 (BTB domain containing 18)
- TAS2R20 (taste 2 receptor member 20)
- ANKRD36B (ankyrin repeat domain 36B)
- NPIPB8 (nuclear pore complex interacting protein family member B8)
- SPDYE5 (speedy/RINGO cell cycle regulator family member E5)
- ATAD2B (ATPase family AAA domain containing 2B)
- SREK1 (splicing regulatory glutamic acid and lysine rich protein 1)
- ZBTB37 (zinc finger and BTB domain containing 37)
- EBLN2 (endogenous Bornavirus like nucleoprotein 2)
- INO80D (INO80 complex subunit D)
- PNISR (PNN interacting serine and arginine rich protein)
- ATRX (ATRX chromatin remodeler)
- ZNF292 (zinc finger protein 292)
- MIS18BP1 (MIS18 binding protein 1)
- SHPRH (SNF2 histone linker PHD RING helicase)
- ZNF518A (zinc finger protein 518A)
- SPDYE2B (speedy/RINGO cell cycle regulator family member E2B)
- RASA2 (RAS p21 protein activator 2)
- DDX17 (DEAD-box helicase 17)
- ARID1B (AT-rich interaction domain 1B)
- PHIP (PHIP subunit of CUL4-Ring ligase complex)
- LCOR (ligand dependent nuclear receptor corepressor)
- HNRNPH1 (heterogeneous nuclear ribonucleoprotein H1)
- SPDYE2 (speedy/RINGO cell cycle regulator family member E2)
- SRRM2 (serine/arginine repetitive matrix 2)
- NPIPB9 (nuclear pore complex interacting protein family member B9)
- ZNF782 (zinc finger protein 782)
- ARL17B (ARF like GTPase 17B)
- MAP3K2 (mitogen-activated protein kinase kinase kinase 2)
- RICTOR (RPTOR independent companion of MTOR complex 2)
- ZNF169 (zinc finger protein 169)
- USF3 (upstream transcription factor family member 3)
- SPDYE1 (speedy/RINGO cell cycle regulator family member E1)
- PRP4K (pre-mRNA processing factor kinase PRP4K)
- PHC3 (polyhomeotic homolog 3)
- AGO3 (argonaute RISC catalytic component 3)
- KANSL1 (KAT8 regulatory NSL complex subunit 1)
- TET2 (tet methylcytosine dioxygenase 2)
- BOD1L1 (biorientation of chromosomes in cell division 1 like 1)
- BTAF1 (B-TFIID TATA-box binding protein associated factor 1)
- MYSM1 (Myb like, SWIRM and MPN domains 1)
- BIRC6 (baculoviral IAP repeat containing 6)
- ARL17A (ARF like GTPase 17A)
- POU2F1 (POU class 2 homeobox 1)
- ZFC3H1 (zinc finger C3H1-type containing)
- ANKRD12 (ankyrin repeat domain 12)
- OCLM
- CENPC (centromere protein C)
- HYCC2 (hyccin PI4KA lipid kinase complex subunit 2)
- SPDYE9 (speedy/RINGO cell cycle regulator family member E9)
- RBM25 (RNA binding motif protein 25)
- BAZ2B (bromodomain adjacent to zinc finger domain 2B)
- SPDYE6 (speedy/RINGO cell cycle regulator family member E6)
- POU5F2 (POU domain class 5, transcription factor 2)
- VPS13C (vacuolar protein sorting 13 homolog C)
- TMPPE (transmembrane protein with metallophosphoesterase domain)
- PIKFYVE (phosphoinositide kinase, FYVE-type zinc finger containing)
- ZNF493 (zinc finger protein 493)
- ZNF451 (zinc finger protein 451)
- ZMYM6 (zinc finger MYM-type containing 6)
- ABHD18 (abhydrolase domain containing 18)
- PUS7L (pseudouridine synthase 7 like)
- ATXN3 (ataxin 3)
- RBM33 (RNA binding motif protein 33)
- USP34 (ubiquitin specific peptidase 34)
- ZNF207 (zinc finger protein 207)
- MGA (MAX dimerization protein MGA)
- SON (SON DNA and RNA binding protein)
- REL (REL proto-oncogene, NF-kB subunit)
- TSSK4 (testis specific serine kinase 4)
- MON2 (MON2 regulator of endosome-to-Golgi trafficking)
- CHD9 (chromodomain helicase DNA binding protein 9)

Gene list: SEC62-AS1
